# Familial isolated hypoparathyroidism due to agenesis of parathyroid gland ORPHA:2239

Organism: Homo sapiens
Source: Enrichr library Orphanet Augmented 2021
Set type: genes associated with a disease
Resource: http://www.orphadata.org/

Genes (101):
- AC004945
- AC006355
- AC010975
- AC130360
- ADCYAP1R1 (ADCYAP receptor type I)
- ADGRB3 (adhesion G protein-coupled receptor B3)
- ADGRV1 (adhesion G protein-coupled receptor V1)
- ANKRD20A2P (ankyrin repeat domain 20 family member A2, pseudogene)
- ANKS1B (ankyrin repeat and sterile alpha motif domain containing 1B)
- AP000641
- AP000857
- ASTN1 (astrotactin 1)
- ATRNL1 (attractin like 1)
- BMP2KL (BMP2 inducible kinase like (pseudogene))
- BSN (bassoon presynaptic cytomatrix protein)
- CACNA1B (calcium voltage-gated channel subunit alpha1 B)
- CADM2 (cell adhesion molecule 2)
- CCDC144CP (coiled-coil domain containing 144C, pseudogene)
- CDR1 (cerebellar degeneration related 1)
- CLVS2 (clavesin 2)
- CNTN2 (contactin 2)
- CNTNAP5 (contactin associated protein family member 5)
- CTAGE14P (CTAGE family member 14, pseudogene)
- DDX3P1 (DEAD-box helicase 3 pseudogene 1)
- DLG2 (discs large MAGUK scaffold protein 2)
- DMAC1P1 (DMAC1 pseudogene 1)
- ELOA3P (elongin A3, pseudogene)
- EPHA6 (EPH receptor A6)
- ERC2 (ELKS/RAB6-interacting/CAST family member 2)
- FAM90A15 (family with sequence similarity 90 member A15)
- FAM90A20 (family with sequence similarity 90 member A20)
- FAM90A24 (family with sequence similarity 90 member A24)
- FAM90A25P (family with sequence similarity 90 member A25, pseudogene)
- FAM90A2P (family with sequence similarity 90 member A2, pseudogene)
- FAT3 (FAT atypical cadherin 3)
- GABRB1 (gamma-aminobutyric acid type A receptor subunit beta1)
- GABRG1 (gamma-aminobutyric acid type A receptor subunit gamma1)
- GARIN6 (golgi associated RAB2 interactor family member 6)
- GARNL3 (GTPase activating Rap/RanGAP domain like 3)
- GCM2 (GCM transcription factor 2)
- GRIA2 (glutamate ionotropic receptor AMPA type subunit 2)
- GRIA4 (glutamate ionotropic receptor AMPA type subunit 4)
- GRID2 (glutamate ionotropic receptor delta type subunit 2)
- GRIN2B (glutamate ionotropic receptor NMDA type subunit 2B)
- GRM3 (glutamate metabotropic receptor 3)
- GRM5 (glutamate metabotropic receptor 5)
- GXYLT1P3 (GXYLT1 pseudogene 3)
- HACE1 (HECT domain and ankyrin repeat containing E3 ubiquitin protein ligase 1)
- HDAC1P2 (histone deacetylase 1 pseudogene 2)
- HYDIN2 (HYDIN axonemal central pair apparatus protein 2 (pseudogene))
- IQCJ (IQ motif containing J)
- KCNQ2 (potassium voltage-gated channel subfamily Q member 2)
- LDHAL6DP (lactate dehydrogenase A like 6D, pseudogene)
- LIPT1P1 (lipoyltransferase 1 pseudogene 1)
- LRP1B (LDL receptor related protein 1B)
- LRRTM3 (leucine rich repeat transmembrane neuronal 3)
- MAGI2 (membrane associated guanylate kinase, WW and PDZ domain containing 2)
- MAPRE1P3 (MAPRE1 pseudogene 3)
- MED28P6 (mediator complex subunit 28 pseudogene 6)
- MKRN5P (makorin ring finger protein 5, pseudogene)
- MMD2 (monocyte to macrophage differentiation associated 2)
- MTND5P16 (MT-ND5 pseudogene 16)
- NCAN (neurocan)
- NEBL (nebulette)
- NTRK3 (neurotrophic receptor tyrosine kinase 3)
- PPFIA2 (PPFI scaffold protein A2)
- PRSS37 (serine protease 37)
- PTCHD1 (patched domain containing 1)
- PTPN5 (protein tyrosine phosphatase non-receptor type 5)
- R3HDM2P1 (R3H domain containing 2 pseudogene 1)
- RFX4 (regulatory factor X4)
- RPL17P19 (ribosomal protein L17 pseudogene 19)
- SATL1 (spermidine/spermine N1-acetyl transferase like 1)
- SCN1A (sodium voltage-gated channel alpha subunit 1)
- SCN2A (sodium voltage-gated channel alpha subunit 2)
- SGO1P1 (shugoshin 1 pseudogene 1)
- SLITRK1 (SLIT and NTRK like family member 1)
- SLITRK3 (SLIT and NTRK like family member 3)
- SNAP91 (synaptosome associated protein 91)
- STH (saitohin)
- STXBP5L (syntaxin binding protein 5L)
- SYCP2L (synaptonemal complex protein 2 like)
- THAP12P2 (THAP domain containing 12 pseudogene 2)
- TVP23CP2 (TVP23C pseudogene 2)
- UHRF2P1 (ubiquitin like with PHD and ring finger domains 2 pseudogene 1)
- UNC79 (unc-79 subunit of NALCN channel complex)
- USP17L1 (ubiquitin specific peptidase 17 like family member 1)
- USP17L11 (ubiquitin specific peptidase 17 like family member 11)
- USP17L2 (ubiquitin specific peptidase 17 like family member 2)
- USP17L22 (ubiquitin specific peptidase 17 like family member 22)
- USP17L24 (ubiquitin specific peptidase 17 like family member 24)
- USP17L25 (ubiquitin specific peptidase 17 like family member 25)
- USP17L26 (ubiquitin specific peptidase 17 like family member 26)
- USP17L4 (ubiquitin specific peptidase 17 like family member 4)
- USP17L6P (ubiquitin specific peptidase 17 like family member 6, pseudogene)
- USP17L7 (ubiquitin specific peptidase 17 like family member 7)
- USP17L9P (ubiquitin specific peptidase 17 like family member 9, pseudogene)
- ZNF483 (zinc finger protein 483)
- ZNF652P1 (zinc finger protein 652 pseudogene 1)
- ZNF804B (zinc finger protein 804B)
- ZNF859P (zinc finger protein 859, pseudogene)
